Organism: Homo sapiens
Source: DSigDB
Evidence: Therapeutic Target Database

Inhibitor (5):
ELANE, FASN, MMP14, MMP2, SQLE

Compound: (-)-Epigallocatechin gallate
